# Primary somatosensory area, upper limb, layer 5

Organism: Mus musculus
Source: Enrichr library Allen Brain Atlas
Set type: genes expressed above or below the brain average in a brain structure
Resource: http://www.brain-map.org/

Up-regulated or higher (301):
Sumo1, C17ORF59, Dpp8, Hpgds, Tspan11, Sptlc3, Jdp2, Dkk2, Opn1sw, Mnx1, Ppp2r2c, Nectin3, Tmem220, Lasp1, Pld4, Sort1, Hoxb2, Slc9a5, Pcdhb4, Cyth2, Aurka, Neto2, Cacng2, Irf5, Atoh8,
Mylk3, Sytl2, Pdlim7, Prex1, Tfam, C15ORF39, Clspn, Katnal1, Gabrr2, C17ORF96, Mical3, Hormad2, Kcnq5, Ubxn6, Rnf214, Mmadhc, G2e3, C3ORF14, Nrl, Foxo3, Ncbp2, Tspan17, Gipc1, Usp49, Opcml,
Fmr1, Ly6e, Mllt3, Dpy19l1, CCL13, Flrt1, Pakap, Gtf2h3, Rapgef1, Crybb1, Acsl6, Hhipl1, Gsg1l, Ccdc86, Slx4, Tmem33, Ppp1r37, Hao2, Fam47c, Ptpn14, Zbtb45, Jsrp1, Ncf2, Mical2, Wdr33,
Clec7a, Tsen34, Prickle1, Utp25, Zc4h2, Crnkl1, Kcnh5, Mtus2, Aoc3, Papln, Spink1, Gpa33, Ehf, Ttll11, Chmp4c, Vmp1, Hoxc12, Fbxo41, Ttc7, Myrip, Hcfc2, Taf1a, Lnpep, Sirt6, Cux2,
Ptbp1, Acrv1, Pak1, Ptn, Zfp507, Slc25a34, Spag5, Hs6st3, Fcer2a, Slc10a2, Pde8b, Tnfrsf11a, Nme4, Rorb, Satb1, Rusc2, C10ORF90, Mras, Abhd15, KIAA1715, Sh2d3c, Aggf1, Zmat5, Pter, Ramac,
Taar9, Gsc2, Dennd5b, Bola1, Trim40, Dtwd1, Ly86, Gca, Wnt9a, Soat2, Arhgap45, Abl1, Lrrc57, Stap1, Coch, Itpa, Rhobtb2, Sema4f, Plcxd2, Ticam2, Msl3, Klk9, Cenpk, Cdh20, Arhgap19,
Amigo1, Irx6, Ccr9, Loxl3, Pknox2, Sinhcaf, Hgf, Arl13a, Dll4, Fat3, Cryba4, Insm2, Golga2, Dnajb8, Wnt10a, Csta1, Net1, Ppm1l, Exoc8, Pak5, Dnase1l2, Mrpl48, Cdh12, Hsd11b1, Mtpn,
Tmem215, Ykt6, Rbsn, Raph1, Bcas2, Uvrag, Slc9a1, Bmp1, Adad1, P2rx7, Fadd, Pitx3, Zbed3, Acbd6, Dnajc21, Ccnc, Adrb1, Bhlhe40, Trak2, Sh3bp5l, Arhgef25, Drp2, Hdhd5, Efna5, C11ORF57,
Afap1l1, Pdcd1, Mapk10, Pir, Kdm1a, Trim27, Pcsk9, Atp2b2, Abcd2, Dusp3, Slc30a4, Hes5, B2m, Eya4, Map3k8, Melk, Prss33, Nherf4, Rhbdd1, Snw1, Rpap3, Uxs1, Nos3, Dync2i1, Mrps34,
Tmem14a, Casz1, Cyrib, OR11L1, Gimap1-gimap5, Slc34a2, Gask1b, Myo18a, Mettl3, Spire1, Dnlz, Gnl1, Pcdhb12, Akirin1, Stk35, Mon1b, Hddc3, Ppme1, Ralbp1, Kcnh7, Cacnb4, Stard8, Tmem214, Lrp1, UGT2B7,
Wee1, Kdm2a, Faf2, Tarbp2, Col19a1, Adamts9, Spats2l, Aco1, Diaph3, Vps8, Or56a3, Dcbld2, Hoxd12, Cbx6, Qtman, Polr2k, Pop5, Irgq, Nt5c, Ccin, Prrg3, Fbxl2, Krt77, Ap4s1, Dact2,
E2f8, Zfp281, Map3k11, Sntg1, Psmg3, Gbp5, Polr3h, Yy1, Mast3, Leng9, Kel, Apba3, Slc26a1, Brip1, Klk5, Atp1a1, Atg4c, Trim26, Vps72, Septin1, KIAA1244, Fgfr1op2, Ccdc92, Rftn2, Wwc2,
Herpud1

Down-regulated or lower (300):
Glb1l3, Dnajc19, Rgs3, Lrrc42, Dpysl3, Adcy3, Jarid2, Amigo2, Grk2, Mapkap1, Higd1a, Naga, Slc17a6, Cbx5, Wscd1, Chdh, Rnf128, Th, Srpra, Chst2, Msx1, Gdpd2, TAS2R7, Ghr, Tapbp,
SERPINB1, Zfpm2, Igdcc4, Nfyc, N4bp2, Slc5a3, Rbm4, Tmem63a, Arl10, Map3k1, Sema6d, Pde1c, Zfp423, Ahcyl2, C16ORF62, Ngb, Pglyrp2, Nts, Dnai7, Styxl1, Actr5, Ebf3, C1ql2, Ret, Igf2,
Tmem247, Junb, Ikzf1, Il17rb, Chad, Dcp1b, Dkk4, Bpifa1, Galr1, Thsd7b, Ppp2r2b, Umod, Tacr3, Elof1, Fgf21, Slc5a2, Sec61g, Prkca, Npr1, Nuf2, Cd320, Nit2, Folr2, Aqp4, STRA13,
Dppa4, Fam89b, Timcc, Tmx1, Cacfd1, Pcbp3, Dach2, Lhfpl3, Mettl21a, Lrat, Cdkal1, Thumpd1, Baiap3, Foxf1, Pdlim2, Cldn7, Or4c3, SULT1C3, Nrg4, Fam76b, Prkn, Ddc, Adora3, Trim25, Adcy7,
Ufc1, Prr5l, Hopx, Tmem176a, Hmga1, Cdkn2c, Cmtm5, Adat2, Gfra1, Oaz2, Gfap, Gnat1, Nr2e3, Nrip2, Fads1, Tlr8, Nab2, Scand1, Necab2, Col2a1, Mogat1, Rsu1, Akr1d1, Parvg, Glra2,
Plxdc2, Hmgcs2, Abhd4, Itgb1bp1, Xbp1, Dnajc5g, Tshz2, Clic6, Mageb1, Tfpi, Nrf1, Stard5, Gch1, Pcsk6, Mki67, Stat3, Rftn1, Pcdhb1, Zbtb41, Macrod1, Shisal1, Endod1, Mmp15, Daam2, Gsx2,
Gmps, Clptm1l, Tmem106c, Glo1, Grb10, Shroom4, Carhsp1, Tppp3, Mospd1, Arrdc1, Klhl34, Msto1, Ldlr, ZNF208, Srprb, Wwtr1, Hormad1, Rai14, Fhl1, Sparc, Atf3, Htr2c, Lhx5, Adamts16, Elmo1,
Ndrg1, Slc6a9, Ralgps2, Get1, Cacng5, Patl2, Mylk, Bcs1l, Gltp, Letmd1, Adh7, Pdcl2, Tmub1, S100a16, Sigirr, Sdc4, C21ORF62, Ppm1n, Iqcf1, Ccdc77, Zic5, Micall2, Zfp263, Fzd8, Apeh,
SLC22A24, Impg1, Aldh9a1, Glud1, Chek2, Ppp4c, Cd109, Os9, Smoc1, C10ORF76, Cyp2e1, Exosc1, Grap2, Shq1, Ppih, Mfng, Apool, Vil1, Dlk1, Slc34a1, Tmem184b, Odf2l, Gpr171, Ncam1, Adgrg1,
Atp11a, Cd247, Col5a2, Col6a6, Cachd1, Vps4a, Entpd2, Suv39h2, Rinl, Maged2, Ccdc106, Slc13a3, Tube1, Sytl3, Sox13, Atp5pf, Axl, Klkb1, Vpreb3, D2hgdh, Btd, Pou4f1, Rgs16, Wnt2b, Nfil3,
Ccrl2, Shd, Hs6st2, Zbtb20, Hc, Mlc1, Snx20, Arrdc3, Plk3, Cass4, Fgfr1, Ung, Lgals3bp, Tulp4, Fbxl4, Fgb, Eddm3b, Gpr139, Vegfd, Tmprss11d, Syt10, Axin1, Zmpste24, Sntb1, Plcd1,
Adam28, Zcchc12, Magel2, Cyb561d2, Dcaf10, Sfxn1, Coq7, Txnip, Snx22, Timp3, Lrig1, Clrn3, Gtse1, Zfp521, Vat1l, Gkap1, Cmtm8, Sell, Spo11, Prr18, Gtf3c2, Mmaa, Il17rc, P2ry1, Cd99l2
